mitochondrial FAD transmembrane transport
Schizosaccharomyces pombe, Gene Ontology annotations

The process in which FAD is transported across a mitochondrial membrane, into or out of the mitochondrion.

Identifier: GO:1990548
Parent terms: is a FAD transmembrane transport
Aspect: biological process
Evidence codes: ISS sequence or structural similarity

Genes annotated directly (1):
- flx1 (FAD transporter): involved in, ISS
